Organism: Sus scrofa
Source: miEAA, miRBase Seed family mature

microRNAs (2):
ssc-miR-9821-5p ssc-miR-9822-3p

microRNA set: CCUGGAU
